GTF3A (general transcription factor IIIA)
Homo sapiens, ChIP-Atlas target genes

Method: ChIP-seq peaks within 1 kb of the transcription start site, averaged over public experiments; at most 1,000 genes are listed

Genes ranked by mean peak score (826):
PEX3, ADAT2, NPAS4, MTRNR2L2, MTRNR2L8, IQSEC3, XKR7, ABCC6, POLR3E, RAB37, CDK5RAP1, STX16, GTF3C3, LRRC59, HTR5A, IPO4, SF3A3, PRMT5, SNRPB2, IRF9, MED23, PLEKHM3, FITM2, POLR2J3, DDX1,
H4C12, KANSL3, NDUFS3, KBTBD4, AP3S2, NDUFS7, NUF2, GTF2H2C, EIF4A3, DHRS4L2, CPLX2, SNX17, EIF2B4, TSPAN10, NPLOC4, DPY19L4, NSFL1C, NRL, DCAF11, MRPL44, STX18, PKIG, TMEM242, GTF2H2C_2, CWC25,
ZBTB45, MTERF1, TBL3, LRRC37A3, COPS7B, USPL1, HMGB1, CHGB, RWDD1, VTA1, NMBR, HEATR5A, ZNF843, NOL7, GSTA4, DCP1A, TATDN3, RPS7, NSL1, FAM227B, DTWD1, MBIP, ATRN, TRIP4, RABGGTA,
MRPL58, FBXO31, TBC1D19, INTS12, GSTCD, NME1-NME2, NME1, WDR36, SEC23A, CCDC88A, ZNF23, DUS2, DDX28, SHF, COPS8, SCFD1, NDUFAF1, CAB39, NCOA5, SF3B6, RPS15, FAM228B, SNRNP200, CCAR2, TAMM41,
COMMD2, H4C15, H4C14, DYM, TOX4, RAB2B, METTL9, H4C11, ANKRD36, NBPF1, KAT5, EIF2B3, DTD2, PYURF, PIGY, HERC3, MRPL53, AARS2, TMA16, SNRPB, YAE1, SNRPE, MARCHF7, DHX8, TIGD1,
EIF4E2, EFTUD2, DNAAF19, TMEM230, PPP4R3B, PCBD2, CPPED1, EIF3C, PMS2, HPS1, ANKAR, AIMP2, ZNF337, MRPL38, ZC3H6, RBBP5, DCAF10, UTP3, DRG2, TRMT2A, RANBP1, POLE4, IDH3B, EXOC2, SSBP1,
AHCY, TBC1D13, DYNLT2, ERMARD, CCDC107, ZNG1A, RAB11A, HECTD1, GTF2H2, WASHC1, GTF2H3, GORASP2, EIF2B1, TMEM186, SH2B1, RTF2, RSL1D1, PMM2, ASB6, NDUFAB1, CIAO3, VPS9D1, TSN, THOC3, POLR3F,
EIF3CL, DZANK1, TTI2, RIOK1, CELSR3, CAGE1, CSTPP1, RANBP2, MOB4, CHEK1, NAGK, FDXACB1, DHDDS, CFAP68, ZNF721, RABL2B, PIGG, C19orf53, DHX40, PSMF1, XPO5, POLH, CASC3, CFAP418, AURKAIP1,
RAB5IF, ABT1, RPL5, NHEJ1, STAT3, BANP, TMEM222, RBM45, DNAH14, USP42, TUBGCP3, ZNF286A, WASHC2C, UNC80, SLC7A6OS, PRMT7, PCNA, PYGB, LSM5, PEX39, UGGT1, THUMPD1, TFIP11, KCTD5, HDDC2,
CZIB, COMMD1, CCT4, STAU1, FUS, DDX27, SCAND1, PCID2, CUL4A, BARHL1, UBE2Q1, MRPL39, MRM3, GLOD4, EIF2D, SLC35A3, GOT2, PMPCA, FAM177A1, ENTR1, ANKRD36C, NDUFAF5, ESF1, TOP3B, TNFRSF21,
SRRM3, TOMM22, TAB1, IQCH, AAGAB, RBM28, HEATR1, UQCC1, OPA1, DHRS4, CEP192, MRPL21, IGHMBP2, XRRA1, TVP23B, SPCS2, MRPS31, ADRM1, VPS33A, LONP1, CATSPERD, WDR35, MRPL3, CDC73, SURF6,
RPL37, RHOT2, NEURL2, MFF, LHFPL5, CTSA, POLG, ACYP2, RPS15A, AQR, SLC44A1, MRPL17, INTS5, CCDC138, CC2D1A, BRME1, DCLRE1B, AP4B1, TMEM170A, ABHD4, TAF1C, NUS1, GLRA1, DPP8, EPS8,
UBOX5, FASTKD5, COX16, SRSF1, PRPF38B, MIEN1, G2E3, DDX19A, USP31, RAD50, PARL, MXD1, MUL1, ARL6IP1, KCTD14, ZSWIM7, ZNF165, TTC19, TRIAP1, TMEM101, SNAPC5, TMEM14B, THUMPD2, EFCAB13, SRP68,
SEC14L1, RPS13, INO80B, ELOVL2, NDUFA10, MRPS23, EEF2K, CCNC, ZNF76, PTPN1, HBS1L, BRMS1L, RPS3A, CABLES2, BRF2, TCAF2, PKN2, OGDHL, FEM1B, CCDC43, SLC39A3, SLC35F5, RARS1, PPP4C, KDM3B,
RMND5A, PARP2, NUP107, ADPRS, XRN2, RWDD3, ADGRG6, VARS1, TIGD6, NCBP3, HEMK2, IL1RAP, HMGXB3, FRA10AC1, TRIM74, SLC25A40, PRKCSH, MRPL45, HMGN4, DBF4, ODAD3, TTC4, TSSC4, TPM1, TP53I3,
SIKE1, MRPS34, EME2, EEF1AKMT2, HSPA1B, DENND4B, ARL8B, TRAPPC6B, SLC30A6, RPL26, LAMTOR5, GDAP1, FRG1, DNAH7, ALKBH3, ZNF501, TMEM248, TEFM, MRPL40, MAPK1IP1L, HIRA, DPY30, DMAP1, DCPS, ANKRD46,
TSEN15, SNAPC3, RNASEH1, NOXA1, MIPOL1, TDG, SPATC1L, RBBP9, PNP, LOC101928764, KDM1A, SACK1D, ZNG1B, BIRC6, ZNF3, TERF2, RFX1, GPCPD1, DLK2, CYCS, ARPC3, ANKEF1, VAC14, IFT56, TMEM41A,
RSAD1, PSMC4, PCNP, ALDH3A2, TAF3, TSGA10, STEAP2, SRRT, SNAP47, PGRMC2, MTHFSD, JMJD4, FASTKD1, DIP2B, CRBN, C2orf15, SERPINA1, MKS1, IPO13, DAGLB, CRLS1, CDS2, ATXN2L, AAR2, ZSCAN12,
ZNF391, TTC32, SMIM8, RIF1, POLR3D, PARK7, PA2G4, NUP85, LDAH, DHRS4L1, ZGPAT, ZFP1, RPL23, RBSN, POLR3B, MDM4, LSM2, KLHL20, FZD5, COQ9, CIAPIN1, ARL14EP, ARFRP1, ALG1, UFSP2,
SLC25A21, RSPH3, NOC4L, MFAP3, FAM114A2, DDX51, TUFM, TAP2, POLR2D, MIA2, FGFR1, TSLIG3B, E2F6, CLEC16A, CEP135, ABCA3, PDP2, NFU1, MDP1, HDAC2, FAN1, TSLIG3A, EBAG9, ZSCAN9, ZNF554,
TM2D3, TIMM44, SLC25A51, RRN3, RPS20, MIS18A, CDH24, C16orf46, SDHAF4, PRICKLE4, PREPL, PDRG1, NAE1, FRS3, FRMD3, CLK1, CAMKMT, ANKRD36B, PPIH, PNPT1, HEXD, H4C4, COG2, ZNF629, TMC7,
TM9SF1, SNX29, NME6, NECAP2, MRPL16, DDX18, COG7, CCDC174, ZNF341, UCKL1, TM7SF3, PRUNE1, NSA2, MRS2, MINDY1, MEIS1, GFM2, FBXO33, DSTYK, ASNSD1, ASDURF, UBAP1, TMEM169, TMED2, TINF2,
STAM2, SGO2, SERINC3, RFXANK, PECR, P4HA1, MRPL12, HM13, CUL7, COX18, BORCS8, ZNF26, WFDC3, WDR74, WDR11, TTPAL, SNRPC, RBM12, NUB1, MYH7B, H4C3, GSS, DNTTIP1, CPNE1, C2CD5,
TRAPPC9, RALGAPA2, PLEKHG4, MTF2, ATR, ZSWIM3, TWNK, TMEM209, TMEM208, PSMD12, MRPL43, MCOLN1, FBXL9P, LAMP1, ACOT8, ACBD6, TOR1A, TAF1B, MRPS26, HOMER1, GMCL1, POFUT3, UTP6, TPD52L2, TACO1,
CFL2, BIRC5, TRMT61B, TIPARP, SRP54, PPIL3, NIF3L1, METTL5, METTL1, HPS5, HAAO, GTF2H1, FANCD2, EEF1AKMT3, TDP2, STAT1, SRGAP1, SLC9A8, NHLRC1, GCFC2, FAM220A, BBS5, ASXL1, ACOT13, SETDB1,
RNF14, LARS2, IFNAR1, HOMEZ, HEXA, HDAC4, CPSF1, CLTC, RANBP3, TRAF6, RANBP6, RAG1, PSMB6, NOB1, JAK2, FCHSD2, CTSH, CNEP1R1, UQCC4, ASCC1, ARPC1A, ANAPC16, TOR1AIP1, TMEM45B, SUPT5H,
PRPF6, NUP54, NUP153, NDUFAF4, KLHL32, HIBCH, DYNC2I1, CSTF1, AURKA, USP4, TAP1, SRSF6, SOS1, RPP21, PSMB9, MTHFD2L, DNAAF11, HNRNPLL, GPN1, GINS1, EGLN1, CEP78, CDC5L, CCDC121, CBX1,
C17orf75, BOD1L1, ATAT1, AMZ2, ACTR3, TPRKB, TAOK2, POMZP3, PLA2G15, PCGF1, FBXW2, TMEM65, SNX6, RNF40, GALK2, CTNNBL1, COPS2, CFAP119, ZSCAN30, UCHL5, UBE2Z, STK4, SNU13, RO60, RABL2A,
NABP1, LZTR1, ING4, GOSR2, DUSP12, C20orf96, TXNDC9, RBKS, NOP9, M6PR, LOC112694756, KLRG1, ERLEC1, EIF5B, DR1, DHRS1, CD302, BABAM2, ATP5MC2, ATAD2B, ASB3, UBFD1, PMVK, PDXDC1, EARS2,
ZFYVE1, GOPC, DYNC2LI1, KICS2, SLC45A4, SLC36A4, SDHD, LTV1, GOLGA1, DYNLRB2, AGK, ZNF805, ZCCHC4, TMEM115, TAF13, SAYSD1, PSMD3, PEF1, KCTD18, ERCC5, CARNMT1, SNX5, RHBDD1, MGME1, ERLIN2,
DRC8, DNMT3A, DNAJC22, SCN9A, NEK2, MRPL24, SPAG4, RRP9, PARP3, LRRD1, CNPPD1, TUBE1, TMX4, SECISBP2L, PROS1, PIGU, NOTCH2NLC, FAM229B, RNF6, PPM1D, OLA1, MTG1, MCAT, MAVS, ALG10B,
TBC1D32, NUDT9, ELMOD2, EDEM2, ZNF184, GALK1, DEF6, CEP120, CACTIN, BMS1, FASTKD4, PPP1R11, NSUN4, RB1CC1, NT5DC1, E2F4, CDK5RAP3, ABCC5, TRIM27, YTHDF3, TRAK2, STRADB, CUL5, LTO1, POT1,
NAT10, ENDOV, ZC3H15, SPNS1, RPS16, PSMC5, NOL10, HNRNPAB, FTSJ3, ZNF335, VPS25, USP15, POLDIP3, KIF22, HIRIP3, EIF1AD, COPS4, CDIP1, BANF1, ALMS1, NGDN, MSL2, AHCYL1, METTL2B, PTPDC1,
PDPR
